Organism: Homo sapiens
Source: ChEA3 tissue library, lymphatic
Content: genes co-expressed with the factor in samples of this tissue

Co-expressed genes (300):
ZKSCAN3 SLC2A11 ZNF660 PPP5D1P ZNF396 DDX50P1 ZNF527 NOS1 AC016712.1 PCDHA9 TRIM38 RHD TRMT10B TMEM78 RP11-468E2.4 RFT1 TMEM116 FSAF1 ZNF226 IARS2P1 RP11-365F18.3 ZNF585A CFAP97D1 TSSC2 C17orf75
FAM221A MTFMT RP11-805L22.2 ARL17B GOLGA6L22 UQCRHL TYW5 MS4A10 PPIAL4G HPS4 ZNF234 NBR2 CTC-281F24.3 RAD9B NME6 STAG3L2 P2RX5-TAX1BP3 WDR33 RPS6P20 CASP2 C2orf81 RP11-362F19.2 CENPC ANKRD44 ZNF674
MEIOC TCEANC2 SP100 TMEM68 EXOG SP110 WBP2NL RP11-12J10.3 PDE6A ZNF793 BCAS4 RHBG CERS5 ZNF506 ZNF250 ANKRD12 RP11-83A24.1 CCDC158 WDR17 HINFP PCDHA10 PRR3 AC005281.1 WDR73 KCNMB3
C2CD3 ZNF852 MRPS17P1 INPP5D ZSCAN25 CRYBB2P1 PAAF1 RABL2A DCLRE1C SECISBP2 BORCS8 ATF7IP PPIL3 TRAF5 ZNF33A POU5F1B ARHGAP42P4 ATP1B4 L2HGDH MORN1 NSUN4 RP11-503N18.5 C9orf85 ZNF138 LPAR5
SAG ZNF333 RP11-307A17.2 CTC-479C5.12 ZNF619 S100PBP HEMK1 CFAP107 NPIPB9 MPV17L CLNK TUT4 RP13-93L13.2 WDR83 GVINP1 RBM22P2 CYSLTR1 AC141586.5 CCDC141 ZNF66 HAP1 SLIRP-OT1 ZNF90P1 PLA2G4D PRR27
LINC02898 SP140L ETF1P2 C4orf36 SLC3A1 RIPPLY3 OR13I1P MOG CACNG8 FBXO48 ZNF791 RP11-346I3.2 RP11-449H3.3 CEP43 ORC6 LPIN1 MOGAT3 PLA2G2C C2orf68 GMEB1 METTL21A RP11-382D8.5 KCNA7 SRRM1 RP1-34L19.1
KCNN1 ZNF207 TERB1 CMB9-22P13.1 GSDMA HTN3 NWD1 RAD51C ORC4 KDM4C RP11-809N15.3 TIMM10B RBM28 ZNF26 MSANTD1 NCOA3 FNDC9 NEMF LDHAL6CP RP11-111M22.2 HYPK CWC25 ELMOD3 DDX55 PTCD1
PCDHB1 STAP1 CYP4F8 RP11-44D5.1 ZNF726 ZCCHC8 SLC60A2 GPR12 SPINK9 ZNF233 GS1-124K5.2 AL354828.1 LYRM7 BSND SLC24A2 TRNAU1AP MITD1 RNFT2 SPDYE11 XKR9 PRR23C PMCHL1 ZNF492 PSMD10P2 IAPP
CIBAR1P2 ATPAF2 YWHAQP5 ODCP ITSN2 SLC28A2 SPDYE9 UBAP1L AC109486.1 FRRS1L SH2D3A RP11-270M14.1 ANKRD39 ZNF669 HMGB1P39 XAF1 PPM1K OGG1 CTD-2179L22.1 PCDHGA8 RP11-644F5.10 C8orf44 RABL2B RPL32P1 USP9YP4
LIAS SLC4A5 VWA5B1 ZNF253 RP11-586D19.1 GPR18 XKR6 ZBP1 SFSWAP SLCO1A2 ARID1A GPR82 SPG11 ZNHIT3 ZNF16 MED28 ZNF568 ATF7IP2 RP11-16E23.4 MRPL48 ESCO1 RP11-380G5.3 HVCN1 LRRC37A2 ABHD18
ZNF419 C15orf40 ACTR3C ZNF790 ZNF274 ZSCAN30 ZNF567 PTGR2 AC002400.1 DOCK8 PPHLN1 USP4 AL353898.1 LRTOMT RP11-804M7.1 CTB-159G17.3 DOC2A WFDC8 KRTAP9-6 SYNRG CIDECP1 RPS20P22 IZUMO1 PRORSD1P KHDC1
SLC12A3 PARP11 MTRF1 AMER3 ORAI2 TMEM154 GPATCH8 MPLKIP AFF3 SPDYE10 PNISR AC012454.4 PHYKPL PGBD2 AC010886.2 HLA-DQA1 ZNG1B CLK3 SCO1 ZMYM5 TMEM131L PSD4 CD300LD ZSCAN12 CYB5R5

Transcription factor: ZNF7 (zinc finger protein 7)
